Disease: X-linked spermatogenic failure 3
Species: Xenopus laevis
Database: Alliance of Genome Resources disease annotations
Description: A spermatogenic failure characterized by asthenoteratozoospermia with multiple morphologic abnormalities of the flagella that has material basis in hemizygous mutation in the CFAP47 gene on chromosome Xp21.1.
Identifier: DOID:0112274
Synonyms: SPGFX3
Parent terms: is a X-linked recessive disease; is a spermatogenic failure
Evidence codes: IEA electronic annotation

Associated genes (1):
- cfap47.L (chromosome X open reading frame 22 L homeolog): implicated via orthology, IEA based on CFAP47 (Hsa)
